# ABplapppp

Organism: Caenorhabditis elegans
Source: Alliance of Genome Resources curated wild-type expression

embryonic cell

Genes expressed here (4):
- elt-6 (Transcription factor elt-6): (Nematoda Life Stage, in situ reporter) PMID:11532911
- ten-1 (EGF-like domain-containing protein;Teneurin-1;Tox-GHH domain-containing protein): (Nematoda Life Stage, in situ reporter) PMID:15936327
- hlh-2 (Helix-loop-helix protein hlh-2): (Nematoda Life Stage, immunohistochemistry) PMID:9187144
- egl-18 (Putative transcription factor egl-18): (Nematoda Life Stage, in situ reporter) PMID:11532911

Identifier: WBbt:0006656
Parent terms: is a embryonic cell
